Curated Gene Ontology annotations of one organism
Evidence codes: EXP inferred from experiment

homoserine O-acetyltransferase activity (molecular function, GO:0004414)
- metAA (Homoserine O-acetyltransferase): enables, EXP PMID:28581482

Organism: Geobacillus kaustophilus
